Organism: Homo sapiens
Source: miEAA, NPInter mature

microRNAs (69):
hsa-miR-548a-3p, hsa-miR-518f-3p, hsa-miR-4307, hsa-miR-181c-3p, hsa-miR-29b-2-5p, hsa-miR-92a-1-5p, hsa-miR-124-3p, hsa-miR-362-3p, hsa-miR-374a-3p, hsa-miR-518a-3p, hsa-miR-1258, hsa-miR-496, hsa-miR-331-3p, hsa-miR-29c-3p, hsa-miR-25-3p, hsa-miR-548o-3p, hsa-miR-570-3p, hsa-miR-541-3p, hsa-miR-518c-3p, hsa-miR-588, hsa-miR-543, hsa-miR-29a-3p, hsa-miR-32-3p, hsa-miR-374b-3p, hsa-miR-411-3p,
hsa-miR-141-3p, hsa-miR-412-3p, hsa-miR-221-3p, hsa-miR-548u, hsa-miR-518b, hsa-miR-181b-5p, hsa-miR-548x-3p, hsa-miR-363-3p, hsa-miR-330-3p, hsa-miR-548e-3p, hsa-miR-335-3p, hsa-miR-651-5p, hsa-miR-367-3p, hsa-miR-4282, hsa-miR-181d-5p, hsa-miR-643, hsa-miR-548f-3p, hsa-miR-3117-3p, hsa-miR-379-3p, hsa-miR-3065-3p, hsa-miR-3126-3p, hsa-miR-518e-3p, hsa-miR-200b-3p, hsa-miR-500a-3p, hsa-miR-633,
hsa-miR-583, hsa-miR-495-3p, hsa-miR-518d-3p, hsa-miR-21-3p, hsa-miR-92b-3p, hsa-miR-4272, hsa-miR-3159, hsa-miR-222-3p, hsa-miR-200a-3p, hsa-miR-4262, hsa-miR-1323, hsa-miR-342-3p, hsa-miR-555, hsa-miR-181a-3p, hsa-miR-140-3p, hsa-miR-597-5p, hsa-miR-3133, hsa-miR-548b-3p, hsa-miR-500b-5p

microRNA set: CXADR
